Organism: Arabidopsis thaliana
Source: Gene Ontology annotations
Aspect: molecular function
Evidence codes: IDA direct assay; IEA electronic annotation; IMP mutant phenotype

Genes annotated directly (2):
- BSMT1 (S-adenosyl-L-methionine-dependent methyltransferases superfamily protein): enables, IDA PMID:14617060
- MENG (S-adenosyl-L-methionine-dependent methyltransferases superfamily protein): enables, IMP PMID:17082184; IEA

GO term: 2-phytyl-1,4-naphthoquinone methyltransferase activity
Catalysis of the reaction: demethylphylloquinol + S-adenosyl-L-methionine = H+ + phylloquinol + S-adenosyl-L-homocysteine.
Identifier: GO:0052624
Synonyms: demethylphylloquinone methyltransferase activity; S-adenosyl-L-methionine:2-phytyl-1,4-naphthoquinone methyltransferase activity; S-adenosyl-L-methionine:demethylphylloquinone methyltransferase activity; S-adenosyl-L-methionine:salicylate carboxyl methyltransferase activity
Parent terms: is a C-methyltransferase activity; is a O-methyltransferase activity
